# immunodeficiency 55

Organism: Xenopus laevis
Source: Alliance of Genome Resources disease annotations
Evidence codes: IEA electronic annotation

A combined immunodeficiency characterized by intrauterine growth retardation and a defect in DNA replication causing impaired immune cell differentiation in the bone marrow resulting in natural killer cell deficiency and chronic neutropenia that has material basis in homozygous or compound heterozygous mutation in the GINS1 gene on chromosome 20p11.21.

Associated genes (1):
- gins1.S (GINS complex subunit 1 (Psf1 homolog) S homeolog): implicated via orthology, IEA based on GINS1 (Hsa)

Identifier: DOID:0111993
Synonyms: combined immunodeficiency due to GINS1 deficiency; IMD55
Parent terms: is a autosomal recessive disease; is a combined immunodeficiency
